Organism: Homo sapiens
Source: miEAA, miRTarBase mature

microRNAs (4):
- hsa-miR-26b-5p
- hsa-miR-296-3p
- hsa-miR-484
- hsa-miR-483-3p

microRNA set: NUDC
